# PAX3 (paired box 3)

Organism: Homo sapiens
Source: ChEA3 tissue library, circulatory
Content: genes co-expressed with the factor in samples of this tissue

Co-expressed genes (300):
OR1J1, AC010150.1, APOOP5, RP11-537I16.2, AC011816.1, IL27, SUMO1P1, TRAV26-1, TRBV14, RP11-640N20.1, TRAJ26, RP11-161H23.8, RP11-454H13.1, RAD1P2, AC254995.1, AC087651.2, RPL30P1, HPCAL4, CCNT2P1, CLECL1, TRAV13-1, KB-1410C5.4, OFD1P13Y, CH17-262O2.2, TRAJ53,
OR5K2, HIF1AP1, EIF1P4, PABPC1P5, CD1C, CXorf65, ATP13A5, H2BW1, FXYD7, RP11-328L11.1, RP11-829H16.5, RFPL2, TBCAP3, TSPAN32, RP11-496H1.1, TRGV3, IPMKP1, RP11-478C6.4, RP11-307O1.1, NSRP1P1, CYCSP55, FAM209B, MRPL37P1, AF277315.13, AKR1C7P,
RP3-403A15.1, HSPE1P18, RP11-767N6.2, AC105052.1, KRTCAP3, CTD-2017D15.1, MYL11, ABHD17AP3, PABPC1P3, CRIP1P4, FMO4, RP11-187E13.3, RP3-323K23.3, RP11-77K12.7, CCL15, RPL7AP12, RPS29P13, C9orf50, CTSG, FCER1A, KRASP1, RP3-437C15.1, RP13-483F6.2, CTD-3141N22.1, RP5-1053E7.2,
RP11-511B7.1, AMZ2P2, TNFRSF18, CLEC4A, RP11-356M17.1, CRIP1P2, FPR2, RP11-178C3.6, RPL38P4, H2BW2, RP11-439K3.4, CYP2D7, S100A8, RP11-249C24.12, CYP2F1, NIPA2P2, ZNF101P2, AC073551.1, AL355480.3, ABCG5, HPGDS, AF165138.7, RP11-262M14.2, RP4-539M6.18, RP11-365O16.1,
FGF21, AC208162.1, AC225828.1, AC254847.1, AC090154.1, RP4-612B18.3, EIF1P5, RP11-753C18.8, RP11-577H5.1, OR10AE3P, RP11-164N20.2, ALK, RP11-108B14.4, RP11-344N17.11, CCL19, RP11-490K7.4, RP11-666A8.11, FAAH2, ZNF165, EEF1A1P39, PDCD1, RP11-270C12.3, RP11-209A2.1, CELA2A, AC006445.6,
ARSF, OTOG, AC104843.4, CCT4P2, SMPD4P1, ELOCP32, CYCSP46, OR8S1, RPL21P40, RP11-206L10.8, RP11-216N21.1, CTLA4, ZNF8-ERVK3-1, XXBAC-BCX105G6.12, SNRPGP1, RP4-736I12.1, RP11-654E17.2, ALG10, TMEM210, TRAF6P1, USP9YP3, AL353898.1, CTC-559E9.6, RP11-144C15.1, RP11-259P15.1,
NPIPA3, COX4I1P2, RP11-502F1.2, LYLDT1, RP11-104C4.6, HLA-DRB2, RP11-504P24.5, RFX4, RP11-497K15.1, PINLYP, MICOS10P2, RP11-122C5.2, RP11-686D22.6, AL138479.3, RP11-91I11.1, RPL23AP58, RP11-25H11.1, RP11-451M19.2, MRPS21P3, RP11-436J20.1, SMIM1, RPL21P107, TIMM17BP1, BEST2, NDUFB4P9,
IPO7P1, AC006445.7, CTC-463N11.1, FRG1KP, TRGVB, AC096649.1, RP11-490D19.8, SEPTIN7P3, RPL36AP6, HNRNPA1P3, RP11-183C12.1, TRGV2, RPL5P20, PPIAP20, DYNLL1P6, ZNF57, RPS3AP1, RP11-402J7.2, CTB-31N19.4, RP11-321A17.3, CFAP52, SLC6A11, RPS26P34, RP11-364B6.2, EIF1P3,
RP11-446E24.4, ADGRG4, RP11-157F20.1, COX7CP1, RAC1P1, RPL31P59, AC005086.1, AIPL1, RPL12P30, RP11-112N19.1, CTB-88F18.3, VWA7, FLACC1, SPTLC1P5, ARMC8P1, RP11-641C17.1, RP5-890O15.3, IGSF22, EIF5P1, CCDC77, CDC42P6, MIA2, GZMM, TBC1D3I, RP11-175I6.1,
CTA-242H14.1, RP11-66N5.2, RP11-959I15.1, DSG3, HIGD1AP10, YWHAZP6, RP11-254B13.4, ZDHHC4P1, C10orf143, NPM1P2, AC068831.11, AC093106.4, RP11-290D2.5, CFHR3, TMEM92, RP11-193F5.4, NPM1P22, TP53AIP1, RP11-162A23.5, TRAV18, RPL35AP19, MCHR2, RP3-481F12.1, DMRT1, RPS29P6,
ARMH1, LSM3P3, RPL35P9, CYP4F30P, SLC25A41, RPSAP24, HMGN3P1, RPL21P136, RP11-485C11.1, RPL29P25, TRAV12-3, PRKCQ, AC015977.5, SIRPB3P, ADA, RP3-522D1.2, AC005517.3, RPL21P42, CTD-2651B20.5, TAGAP, SH2D1A, AC098828.3, AC083863.5, UBBP3, RP11-417B4.3,
RP11-90H3.2, SNX31, DOK2, RP3-399J4.2, RP5-994D16.12, UBE2L4, RP13-824C8.2, SLC52A1, HSD17B7P2, TBX19, RPL34P33, CYP2W1, IGDCC3, IMMP1L, NSMCE3, TNFRSF4, RP11-318G8.1, AC108925.1, OTUD7A, RP11-366L18.1, AC093162.3, LPAL2, UGT2B15, AP000344.4, ZNF14
